Organism: Homo sapiens
Source: Enrichr library Rare Diseases GeneRIF ARCHS4 Predictions
Set type: genes associated with a disease
Resource: https://www.ncbi.nlm.nih.gov/gene/about-generif

Genes (200):
ACIN1, ADAR, AKT1, ANAPC2, ANKRD52, AP3D1, ARHGEF11, ATAD3A, ATXN2L, ATXN7L3, AXIN1, BAG6, BAZ2A, BLTP2, CABIN1, CAD, CAPN15, CARM1, CCAR2, CHD4, CHERP, CIC, CLUH, CMTR1, CNOT1,
CNOT3, CPSF1, CPSF7, CSNK1G2, DAZAP1, DCAF15, DDX54, DENND4B, DHX34, DHX37, DHX38, DIAPH1, DIDO1, DNM2, E2F1, EEF2, EIF3B, EIF4G1, EP400, ERF, FAM168B, FBRS, FBXL19, FLII, FUS,
GAK, GANAB, GATAD2A, GCN1, GLYR1, GNB1, GNB2, GRK6, GSK3A, GTF3C1, GTPBP1, HCFC1, HDGF, HIRA, HNRNPA3, HNRNPL, HNRNPUL1, HTT, HUWE1, IGF2R, ILF3, INCENP, INPPL1, INTS1, IRAK1,
KDM5C, KHSRP, KIFC1, KLF16, KMT2B, KMT2D, KPNB1, LARP1, LMNB1, LMNB2, LONP1, LSM14B, MAML1, MARK2, MAZ, MCM3AP, MED25, MINK1, MOGS, MTA1, MTOR, MYBBP1A, MYBL2, MYH9, MYO9B,
NCOR2, NDOR1, NELFB, NEURL4, NOP9, NUP153, NUP205, NUP210, PBX2, PCNX3, PES1, PHRF1, PIEZO1, PKD1P1, PLCG1, POLD1, POLE, POLR2A, POLRMT, POM121, PPP6R1, PRKCSH, PRPF19, PRPF8, PRR12,
PRRC2A, PRRC2B, PSMD3, PTBP1, PTPA, PTPN23, RAB35, RANGAP1, RAPGEF1, RAVER1, RCC2, REXO1, RNF40, RPTOR, SART1, SBF1, SCAF1, SCRIB, SEC16A, SENP3, SEPTIN9, SETD1A, SF1, SF3A1, SF3A2,
SH3BP5L, SIN3B, SKI, SLC4A2, SMARCD1, SMARCD2, SMG5, SMPD4, SNRNP200, SNRNP70, SPINDOC, SRCAP, SREBF2, SRRM2, SRRT, SSRP1, STRN4, SUPT5H, SUPT6H, SYMPK, SZRD1, TAF15, TAOK2, TBCD, TCF20,
TCF3, TKT, TLN1, TMEM259, TRAF7, TRAPPC10, TRIM28, TRRAP, TTLL12, U2AF2, UBA1, UBR4, UBTF, UPF1, USP19, USP5, VARS1, WDR5, XAB2, YBX1, ZBTB12, ZC3H7B, ZMIZ2, ZNF592, ZNF598

Set: Cogan's syndrome
